Organism: Homo sapiens
Source: Enrichr library Azimuth 2023
Set type: marker genes of a cell type
Resource: https://azimuth.hubmapconsortium.org/

Genes (9):
MSMB, CYP2F1, PIGR, SCGB1A1, BPIFB1, GSTA1, HES4, TFF3, TSPAN8

Gene list: Lung V2 (HLCA)-ann Finest level-Club (Non-Nasal)
